GO term: S-shaped body morphogenesis
Species: Homo sapiens
Database: Gene Ontology annotations
Description: The process in which the S-shaped body is generated and organized. The S-shaped body is the successor of the comma-shaped body that contributes to the morphogenesis of the nephron.
Identifier: GO:0072050
Parent terms: is a anatomical structure morphogenesis; part of nephron morphogenesis
Child terms with annotated genes: metanephric S-shaped body morphogenesis (4)
Aspect: biological process
Evidence codes: IEA electronic annotation; ISS sequence or structural similarity

Genes annotated directly (4):
- PAX8 (paired box 8): involved in, IEA
- LHX1 (LIM homeobox 1): involved in, ISS; IEA
- HES5 (hes family bHLH transcription factor 5): involved in, IEA
- HES1 (hes family bHLH transcription factor 1): involved in, IEA

Further genes annotated to more specific terms (2):
- PKD2 (polycystin 2, transient receptor potential cation channel)
- WT1 (WT1 transcription factor)
